# paraxanthine

Organism: Homo sapiens
Source: DSigDB
Evidence: text mining of abstracts

Genes named with it (1):
- CYP2C8 (cytochrome P450 family 2 subfamily C member 8): PMID 24380444, 24761621, 22849705, 22849705, 23167834, 20484172
